Gene list: CMTM6
Species: Homo sapiens
Database: Harmonizome dataset Pathway Commons Protein-Protein Interactions
Description: CKLF-like MARVEL transmembrane domain containing 6. This gene belongs to the chemokine-like factor gene superfamily, a novel family that is similar to the chemokine and transmembrane 4 superfamilies. This gene is one of several chemokine-like factor genes located in a cluster on chromosome 3. This gene is widely expressed in many tissues, but the exact function of the encoded protein is unknown. [provided by RefSeq, Jul 2008] (NCBI Entrez Gene Database, 54918)
Link: http://www.ncbi.nlm.nih.gov/gene/54918
Set type: interacting protein
Association: protein-protein associations from low-throughput or high-throughput protein-protein interaction data
Measurement: association by data aggregation

Genes (9):
- ATP13A2 (ATPase cation transporting 13A2)
- DUSP10 (dual specificity phosphatase 10)
- ELAVL1 (ELAV like RNA binding protein 1)
- XRCC6 (X-ray repair cross complementing 6)
- DNMT3B (DNA methyltransferase 3 beta)
- PPBP (pro-platelet basic protein)
- UBC (ubiquitin C)
- SUMO2 (small ubiquitin like modifier 2)
- TMBIM4 (transmembrane BAX inhibitor motif containing 4)
